Set: microenvironment
Species: Homo sapiens
Database: Harmonizome dataset GeneRIF Biological Term Annotations
Set type: biological term
Association: gene-biological term associations from literature-supported statements describing functions of genes
Measurement: association by literature curation

Genes (414):
ABCB1, ACE, ACKR5, ACSL5, ACSS2, ADA, ADAM17, ADAM8, ADAMTS1, ADAMTS13, ADAMTS9, ADM, ADORA2A, ADORA2B, AGER, AICDA, AIMP1, AKT1, ALB, ALPL, ALPP, AMH, ANGPT1, ANGPT2, ANGPTL2,
ANXA2, APOA1, APP, AQP4, AR, ARF6, ARG1, ARHGDIB, ARRB1, ASPN, ATP5F1E, BCL2, BCR, BGLAP, BMP6, BMP7, BRCA1, BSG, BTLA, C5, CAMP, CASP3, CASR, CAV1, CBX3,
CCL11, CCL2, CCL20, CCL3, CCL4, CCL5, CCN1, CCN2, CCN3, CCR2, CCR5, CCR6, CCR7, CD24, CD274, CD276, CD28, CD34, CD38, CD40LG, CD44, CD80, CD81, CDC42, CDH1,
CDH2, CDH5, CDKN2A, CERT1, CHGA, CHRNA7, COL7A1, CRBN, CREB1, CRK, CRYAB, CSF1, CSF1R, CSPG4, CTNNB1, CTNNBIP1, CTSB, CTSD, CTSK, CX3CL1, CX3CR1, CXCL12, CXCL8, CXCR4, CYP17A1,
CYP24A1, CYP27B1, DAB2, DACH1, DCD, DCN, DEFB4A, DIRAS3, DLK1, DNMT1, DUT, EBAG9, EDN1, EDNRB, EFEMP1, EFNA1, EGF, EGFR, EMP2, ENPP2, ENTPD1, EPAS1, EPCAM, EPHA2, EPO,
ERBB2, ERBB3, ESR1, ESR2, ETV5, EZH2, F2, F2R, F2RL1, FAP, FAS, FASLG, FCER1A, FGF1, FGF2, FGF8, FGFR1, FGFR2, FLT1, FLT3, FLT4, FN1, FOXP3, FZD4, FZD7,
GATA2, GATA3, GC, GCSAM, GHRL, GJA1, GJB2, GJB6, GNRH1, GPAT3, GREM1, GRIA1, GRM3, GSTP1, HAS2, HAVCR2, HDAC6, HGF, HGFAC, HIF1A, HLA-G, HMOX1, HNF1A, HOXA9, HOXB9,
HPN, HPSE, HRAS, HSP90B1, HSPA5, HSPG2, HTR2B, ICAM5, ICOSLG, IDO1, IFNA1, IFNG, IGF1, IGF1R, IGF2, IGF2BP1, IGFBP3, IGFBP5, IGFBP7, IGHA2, IL10, IL11, IL15, IL17A, IL18,
IL1A, IL1B, IL21, IL22, IL27, IL3, IL32, IL33, IL4, IL6, IL7, IL7R, IQGAP1, IRF4, IRF8, ISG15, ITGA4, ITGAV, ITGB1, ITGB3, JAG1, JUN, KCNMA1, KITLG, KLF10,
KLRK1, KRAS, L1CAM, LEP, LGALS1, LGALS3, LHCGR, LMO2, LOX, LRP1, LRRC26, LTA, MAML1, MAPK14, MCAM, MFGE8, MIF, MIR126, MIR140, MIR17HG, MIR195, MIR20A, MIR21, MIR328, MME,
MMP1, MMP13, MMP17, MMP2, MMP7, MMP9, MPO, MST1, MTDH, MTOR, MYC, MYD88, NDRG1, NF1, NFE2L2, NFKB1, NGFR, NHERF1, NOS2, NOS3, NOTCH1, NOTCH2, OCIAD2, OLFM1, P2RX7,
PADI2, PALLD, PAPPA, PAX7, PCYT2, PDCD1, PDGFA, PDGFB, PDGFRA, PDLIM2, PEA15, PGF, PGK1, PIK3CA, PIK3CG, POSTN, POU5F1, PPARD, PPARG, PPBP, PRF1, PRKD1, PRL, PRMT5, PROKR1,
PROKR2, PROM1, PSMD4, PTAFR, PTEN, PTGER4, PTGES, PTGS2, PTH1R, PTHLH, PTK2, PTN, PTPRC, RAC1, RAF1, RAP1B, RBM3, RELA, RHBDD2, RHOA, RUNX1, RUNX2, S100A4, S1PR1, SAA1,
SDC4, SDHA, SEL1L, SELPLG, SERPINA1, SERPINB5, SHH, SLC16A1, SLC46A1, SLIT3, SNAI1, SNAI2, SNCA, SOST, SOX17, SOX2, SPARC, SPINT1, SPP1, SPRR3, SRC, SRY, SS18, SSX1, STAT1,
STAT3, STAT5A, STAT5B, STK11, SULF1, SULF2, SVEP1, SYP, TAC1, TBXA2R, TCL1A, TEK, TGFB1, TGFB1I1, TGFB2, TGFB3, TGFBR2, THBS1, TIA1, TIAM1, TIMP1, TLR2, TLR3, TLR4, TLR5,
TMPRSS4, TNF, TNFRSF11A, TNFRSF11B, TNFRSF14, TNFRSF1A, TNFRSF9, TNFSF10, TNFSF11, TNFSF13, TNFSF13B, TNRC6A, TP53, TPSAB1, TREM1, TRIM28, TRIM62, TSPY1, TWIST1, TWIST2, UCA1, UCP2, ULBP2, VASP, VCAM1,
VEGFA, VEGFC, VTCN1, WEE1, WNT16, WNT5A, WWTR1, XPA, YAP1, ZAP70, ZBTB16, ZBTB33, ZEB2, ZNF274
